myelination in peripheral nervous system
Mus musculus, Gene Ontology annotations

The process in which neuronal axons and dendrites become coated with a segmented lipid-rich sheath (myelin) to enable faster and more energetically efficient conduction of electrical impulses. The sheath is formed by the cell membranes of Schwann cells in the peripheral nervous system. Adjacent myelin segments are separated by a non-myelinated stretch of axon called a node of Ranvier.

Identifier: GO:0022011
Synonyms: peripheral nervous system myelination
Parent terms: is a peripheral nervous system axon ensheathment; is a myelination; part of Schwann cell development
Child terms with annotated genes: peripheral nervous system myelin maintenance (9); peripheral nervous system myelin formation (4)
Aspect: biological process
Evidence codes: IBA biological aspect of ancestor; IEA electronic annotation; IGI genetic interaction; IMP mutant phenotype; ISO sequence orthology; ISS sequence or structural similarity

Genes annotated directly (25):
- Adam22 (a disintegrin and metallopeptidase domain 22): acts upstream of or within, IMP (occurs in sciatic nerve) PMID:15876356; IMP PMID:20220021
- Adgrg6 (adhesion G protein-coupled receptor G6): involved in, IMP PMID:24227709; IMP PMID:25695270; IBA
- Arhgef10 (Rho guanine nucleotide exchange factor 10): involved in, IEA; ISO
- Cntnap1 (contactin associated protein-like 1): involved in, ISS; IEA; ISO
- Col6a1 (collagen, type VI, alpha 1): acts upstream of or within, IMP PMID:24277578
- Dag1 (dystroglycan 1): involved in, IMP PMID:12797959
- Ilk (integrin linked kinase): acts upstream of or within, IMP (occurs in sciatic nerve) PMID:19349584
- Itgb4 (integrin beta 4): acts upstream of or within, IGI with Pmp22 PMID:29315582
- Lgi4 (leucine-rich repeat LGI family, member 4): acts upstream of or within, IMP PMID:1652607; IMP (occurs in sciatic nerve) PMID:20220021; IMP PMID:21068328; IMP (occurs in sciatic nerve) PMID:9671673 | involved in, IBA
- Myoc (myocilin): involved in, IMP PMID:23897819
- Nf1 (neurofibromin 1): acts upstream of or within, IMP PMID:10586246
- Nrg1 (neuregulin 1): acts upstream of or within, IMP PMID:25453108
- Ntrk2 (neurotrophic tyrosine kinase, receptor, type 2): acts upstream of or within, IGI with Ntrk3 PMID:20553714; IGI with Pmp22 PMID:20553714
- Ntrk3 (neurotrophic tyrosine kinase, receptor, type 3): acts upstream of or within, IGI with Ntrk2 PMID:20553714; IGI with Pmp22 PMID:20553714
- Pard3 (par-3 family cell polarity regulator): involved in, IMP PMID:21949390
- Pi4ka (phosphatidylinositol 4-kinase alpha): involved in, IMP PMID:29874576
- Plec (plectin): involved in, IMP PMID:19625254
- Pmp22 (peripheral myelin protein 22): acts upstream of or within, IMP PMID:12359155; IMP PMID:16436605; IGI with Ntrk2 PMID:20553714; IGI with Ntrk3 PMID:20553714; 6 more
- Pou3f1 (POU domain, class 3, transcription factor 1): acts upstream of or within, IGI with Pou3f2 (occurs in sciatic nerve) PMID:12782656
- Pou3f2 (POU domain, class 3, transcription factor 2): acts upstream of or within, IGI with Pou3f1 PMID:12782656
- Ppp3r1 (protein phosphatase 3, regulatory subunit B, alpha isoform (calcineurin B, type I)): acts upstream of or within, IMP (occurs in dorsal root ganglion) PMID:19179536
- Sh3tc2 (SH3 domain and tetratricopeptide repeats 2): acts upstream of or within, IMP PMID:23553667 | involved in, IMP PMID:19805030
- Sirt2 (sirtuin 2): involved in, IMP PMID:21949390; ISO; IEA
- Ski (ski proto-oncogene): acts upstream of or within, IMP (occurs in peripheral nerve) PMID:15312649
- Slc25a46 (solute carrier family 25, member 46): acts upstream of or within, IMP PMID:28934388

Further genes annotated to more specific terms (9):
Prx, Ndrg1, Pals1, Akt1, Akt2, Sod1, Fa2h, Ncmap, Dicer1
